Giant Cell Fibroblastoma
Homo sapiens, Harmonizome dataset DisGeNET Gene-Disease Associations

Link: https://www.disgenet.org/browser/0/1/0/C3693482
Set type: disease
Association: gene-disease associations curated from genetic association studies
Measurement: genetic association by data aggregation from genome-wide association and other genetic association studies

Genes (71):
ACTB, ADA, AKT1, AR, CCN2, CCND1, CD274, CD34, CD38, CDK4, CDKN2A, COL1A1, COL6A3, CTAG1A, CTAG1B, CTNNB1, DES, EGFR, EIF4EBP1, ERG, ESR1, ETV6, F13A1, FZD4, GPR151,
GPR4, GPR65, GPRC6A, INSR, KIT, LGR6, LPAR3, MAP3K7CL, MDM2, MIB1, MKI67, MME, MRGPRX1, MRGPRX3, MRGPRX4, MSH2, MTOR, NES, NTRK1, NTRK3, OMD, OXER1, PDGFB, PDGFD, PDGFRA,
PDGFRB, PGR, POSTN, PRKCA, PTEN, PTK2B, S100A1, S100B, SNAI1, STAT3, STAT5A, TFE3, TGFB1, TGFBR2, TLE1, TNF, TP53, TP73, USP6, VCAN, VIM
